Disease: Larsen-like syndrome B3GAT3 type
Species: Rattus norvegicus
Database: Rat Genome Database disease ontology annotations
Description: A syndrome that is characterized by laxity, dislocations and contractures of the joints, short stature, foot deformities (e.g. clubfeet), broad tips of fingers and toes, short neck, dysmorphic facial features (hypertelorism, downslanting palpebral fissures, upturned nose with anteverted nares, high arched palate) and various cardiac malformations and has material basis in homozygous mutation in the B3GAT3 gene on chromosome 11q12.
Identifier: DOID:0080575
Synonyms: autosomal recessive Larsen syndrome; JDSCD; Larsen syndrome, recessive; Larsen syndrome, recessive type; multiple joint dislocations, short stature, and craniofacial dysmorphism with or without congenital heart defects; multiple joint dislocations, short stature, craniofacial dysmorphism, and congenital heart defects
Parent terms: is a autosomal recessive disease; is a congenital heart disease; is a Larsen-Like Syndromes; is a Growth Disorders; is a Craniofacial Abnormalities
Evidence codes: ISO sequence orthology

Genes annotated directly (3):
- B3gat3 (beta-1,3-glucuronyltransferase 3): ISO from OMIM; ISO from ClinVar PMID:16199547
- Chst3 (carbohydrate sulfotransferase 3): ISO from ClinVar PMID:25741868
- Col11a2 (collagen type XI alpha 2 chain): ISO from ClinVar PMID:25741868
